GO term: actin cortical patch
Species: Candida albicans SC5314
Database: Gene Ontology annotations
Description: An endocytic patch that consists of an actin-containing structure found at the plasma membrane in cells; formed of networks of branched actin filaments that lie just beneath the plasma membrane and assemble, move, and disassemble rapidly. An example of this is the actin cortical patch found in Saccharomyces cerevisiae.
Identifier: GO:0030479
Synonyms: actin patch
Parent terms: is a endocytic patch; part of cortical actin cytoskeleton
Aspect: cellular component
Evidence codes: IBA biological aspect of ancestor; IDA direct assay; IEA electronic annotation

Genes annotated directly (7):
- ARP3 (actin-related protein 3): located in, IDA PMID:15470256 | is active in, IBA
- CHC1 (clathrin heavy chain): located in, IEA | is active in, IBA
- MYO5 (myosin 5): located in, IDA PMID:12455956 | is active in, IBA
- RVS167 (amphiphysin): located in, IDA PMID:25548150 | is active in, IBA
- SAC6 (fimbrin): located in, IDA PMID:27275845
- SLA2 (Sla2p): located in, IDA PMID:19778960 | is active in, IBA
- WAL1 (actin-binding protein): located in, IDA PMID:15075276

Genes annotated directly: located in, IEA (9):
- ENT2
- HOF1 (formin-binding protein)
- DNM1 (dynamin-related GTPase)
- ARC15 (Arc15p)
- MYO2 (myosin 2)
- ARC18 (Arc18p)
- CLC1 (Clc1p)
- ARP2 (actin-related protein 2)
- TPM2 (tropomyosin)

Genes annotated directly: is active in, IBA (11):
CAALFM_C108840WA, CAALFM_C204850CA, CAALFM_C207640WA, CAALFM_C209710CA, CAALFM_C301510WA, CAALFM_C600660CA, CAALFM_CR00600CA, CAALFM_CR01180WA, COF1, RVS161, RVS162
